Phenotype: pituitary gland hyperplasia
Species: Mus musculus
Database: Mouse Genome Informatics, Mammalian Phenotype annotations of single-gene genotypes
Description: increase in the number of normal cells in normal arrangement in the pituitary gland, typically resulting in increased size
Identifier: MP:0000635
Synonyms: hyperplastic pituitary gland; pituitary hyperplasia
Parent terms: is a enlarged pituitary gland

Genes whose perturbation gives this phenotype (7):
- Cacnb4 (calcium channel, voltage-dependent, beta 4 subunit): Cacnb4<lh>/Cacnb4<lh>
- Cdkn1b (cyclin dependent kinase inhibitor 1B): Cdkn1b<tm1Mlf>/Cdkn1b<tm1Mlf> PMID:8646781
- Cdkn2c (cyclin dependent kinase inhibitor 2C): Cdkn2c<tm1Bbd>/Cdkn2c<tm1Bbd> PMID:10880462; Cdkn2c<tm1Yxi>/Cdkn2c<tm1Yxi> PMID:9744866
- Cyp11b1 (cytochrome P450, family 11, subfamily b, polypeptide 1): Cyp11b1<tm1Chjk>/Cyp11b1<tm1Chjk> PMID:19029289
- Drd2 (dopamine receptor D2): Drd2<tm1Ebo>/Drd2<tm1Ebo> PMID:9247268
- Prl (prolactin): Prl<tm1Hmn>/Prl<tm1Hmn> PMID:12399440
- tb (tumbler): tb/tb
